Transcription factor: ZSCAN5B (zinc finger and SCAN domain containing 5B)
Species: Homo sapiens
Database: ChEA3 tissue library, skin
Content: genes co-expressed with the factor in samples of this tissue

Co-expressed genes (300):
PPIL1P1 CNN2P11 AC004941.5 RP11-288C17.3 BECN2 EVX2 ATP6V0E1P2 CTD-2224J9.7 RP11-467J12.3 RP11-368J22.2 ALDH7A1P1 RP11-29H23.6 CTD-2377D24.2 RP11-560A7.1 DDX11L5 CTD-2138O14.1 CYP26C1 RP11-1166P10.7 AC009237.2 RP11-438N5.4 AC020550.7 PPP1R12BP1 OR7E129P RP11-729L2.2 BRD7P1
DUX4L46 CTC-459F4.6 RP11-330C7.3 RPL35AP32 DDX11L2 RP11-562A8.1 HSD17B7P1 HNRNPA1P50 RP11-458I7.1 RPS10P2 RBMX2P2 HBD RP11-512F24.1 AC006539.6 ANXA10 RPL23AP25 RP11-552O4.2 RP11-434D2.9 RP11-1109M24.7 AC002984.2 HS6ST1P1 KLHL3 NDUFA5P12 KLF7P1 RP13-36G14.3
MTND1P11 CTD-2315A10.1 RP11-432B6.1 HSPE1P26 RPS11P1 AL365181.1 ZNF420 HMGA1P2 FO538757.2 RP11-312J18.7 RP11-342F17.1 RP5-1028K7.3 NECAP1 RP11-177C12.1 RP11-801G16.2 ICE2P2 AC005229.5 STAC CTAGE10P RP11-18B16.1 RP11-419M24.4 GOLGA2P3Y RP11-295P9.2 RP3-509I19.1 NDUFA9P1
DAP3P1 HCFC2P1 NDUFA8P1 RP11-301A5.2 OR7E2P DDX11L1 RPL7P25 PRSS36 RP5-1120P11.4 RP11-156F23.2 DDX11L10 POLD2P1 NUTF2P6 RBMX2P1 RP11-447G11.1 RPL30P3 RP11-11C20.1 COX7BP1 ZNF709 ATP6V1E1P1 PVRIG2P RP11-829H16.1 RP3-403A15.1 XXCOS-LUCA11.5 RPSAP73
RP11-129B9.2 RP11-344P13.3 FCF1P1 RP11-677M14.6 ZEB2P1 CLEC20A BTBD10P1 TTC41P EIF3LP2 EXOSC7 RP11-162A12.3 FTH1P24 AP000721.4 BTF3P11 SFR1P2 F8A2 RPL23AP80 RP11-668G10.2 RP11-707M1.1 NUDT16 RP1-273G13.2 CTD-2049O17.1 MTND2P17 GAPDHP27 RP1-199J3.5
LYSMD3 ACTBP12 RP11-386B13.1 AC005795.1 RP11-1G11.2 CTD-2315A10.2 SHQ1 AC016894.1 HSPE1P22 RP11-134K13.2 TARS2 RAB40AL ZNF541 RP11-760D2.10 RP11-533K11.1 RP11-401E5.2 RP11-146B14.1 VDAC2P3 RP11-1109M24.13 RPL21P24 COX6B1P1 CASTOR1 GPR3 RPL23AP8 RBPJP6
KRR1P1 ZNF77 RPS20P5 PDE7B SRPRB TDGP1 RPL7AP56 NKIRAS2 RP11-956J14.2 PSMA5 GDF5 ANAPC10 RGS17P1 RP11-552E4.2 PRUNE1P1 SLC22A13 ANGPTL8 AC005740.4 L3HYPDH RP11-3K24.2 AFP EMC2 RP13-926M18.1 IFIT6P RPL7P21
TBC1D22B GPRASP2 AIMP1P1 RP11-347C18.1 NBPF22P CCDC150P1 MRPS36P5 TSTD3P COA7 DDX11L9 GTF2A2 USP4 CNBD2 EMC4 HNRNPA1P44 ZC3H10 CLRN1 ZSCAN5A CHN1 DDX18P1 RPL23AP97 H2BC20P RP11-343C2.7 PRPH2 HMGN2P24
SPOP JTBP1 CTC-428G20.1 FRG1DP VTI1BP4 RP4-758J24.4 RP11-364P2.2 METTL15P1 PPP1R2P2 ZFP30 RPL36P20 NPM1P38 SYCE3 AL049758.2 RPL23AP7 RP11-60C6.5 DCTN6 RP3-525L6.2 AC002553.4 AIFM1P1 NPM1P32 RPL7P44 RAP1BP3 SDCBPP1 RP11-288K12.1
PRKAG1 CTSLP6 CEP41 THAP6 RP11-289I10.2 U47924.6 KLF17P1 ZNF671 CCDC25 DYNC2LI1 ZFP69 RIDA CXorf38 MDH1 SPATA9 CGRRF1 BTBD10 PTCHD3P1 EIF4EP2 RP11-534L20.4 DACH2 B9D2 RP11-162A23.5 RPS12P18 HMGB3P31
CLCN3P1 PGDP1 SPATA2L AK6 IFT70A GDAP1 RPL12P21 MAD2L1BP RPSAP72 EOLA1 PDE1A C1QTNF9 WASHC2FP RP3-406A7.5 MBLAC2 INTS12 ATXN1 RP11-23J18.1 RP4-533D7.3 KIAA1586 RP4-631H13.5 AC016772.4 RPS26P54 FAHD2A AC024937.4
OTUD4P1 RNPS1P1 KATNBL1P3 TAPBPL RSPRY1 RP11-613M5.1 ZNF299P FCF1P7 TRMT61B RPUSD4 RP11-2H8.4 TIGAR TTC28 AC068533.7 ZNF602P RPL21P4 ZNF880 FABP5P1 ZNF480 TOMM20L PSMB1 OCEL1 GTF2H1 RP11-611O2.3 RP11-793H13.12
